Set: PMC5996875 F4
Species: Homo sapiens
Database: Enrichr library PFOCR Pathways 2023
Study: PMC5996875
Set type: genes read from a pathway figure of a published paper
Resource: https://pfocr.wikipathways.org/

Genes (23):
FGF8, FGF20, FGF2, FGF16, FGF21, PLCG1, GRB2, ITPR1, FGF3, ATF2, MAPKAPK2, HGF, FGF1, FGFRL1, FGF10, FGFR1, FGF17, HRAS, FGF9, STAT3, FGF22, FGF11, FGF18
